# HDGF

Organism: Homo sapiens
Source: miEAA, NPInter precursor

microRNAs (3):
- hsa-mir-1301
- hsa-mir-222
- hsa-mir-6807
